Set: Adrenal Gland Male 70-79
Species: Homo sapiens
Database: Enrichr library GTEx Tissues V8 2023
Set type: genes expressed above or below average in a tissue or tissue sample
Resource: https://gtexportal.org/home/

Up-regulated or higher (100):
- SOAT1 (sterol O-acyltransferase 1)
- MYO7A (myosin VIIA)
- PPIF (peptidylprolyl isomerase F)
- IFITM10 (interferon induced transmembrane protein 10)
- DLK1 (delta like non-canonical Notch ligand 1)
- LBHD1 (LBH domain containing 1)
- CTSA (cathepsin A)
- SLC16A9 (solute carrier family 16 member 9)
- SLC47A1 (solute carrier family 47 member 1)
- KCNN2 (potassium calcium-activated channel subfamily N member 2)
- GSTA3 (glutathione S-transferase alpha 3)
- RBKS (ribokinase)
- GNPTG (N-acetylglucosamine-1-phosphate transferase subunit gamma)
- GSTA1 (glutathione S-transferase alpha 1)
- AMHR2 (anti-Mullerian hormone receptor type 2)
- MGARP (mitochondria localized glutamic acid rich protein)
- MRAP (melanocortin 2 receptor accessory protein)
- GALM (galactose mutarotase)
- APOE (apolipoprotein E)
- GSTA4 (glutathione S-transferase alpha 4)
- KCNK3 (potassium two pore domain channel subfamily K member 3)
- FDPS (farnesyl diphosphate synthase)
- FGF11 (fibroblast growth factor 11)
- PABPN1L (PABPN1 like, cytoplasmic)
- FDXR (ferredoxin reductase)
- HSPD1 (heat shock protein family D (Hsp60) member 1)
- SCAP (SREBF chaperone)
- CYP2W1 (cytochrome P450 family 2 subfamily W member 1)
- SLC26A1 (solute carrier family 26 member 1)
- CYP11A1 (cytochrome P450 family 11 subfamily A member 1)
- ZNF836 (zinc finger protein 836)
- ASB4 (ankyrin repeat and SOCS box containing 4)
- LONP1 (lon peptidase 1, mitochondrial)
- RGN (regucalcin)
- TRAPPC2L (trafficking protein particle complex subunit 2L)
- TM7SF2 (transmembrane 7 superfamily member 2)
- STAR (steroidogenic acute regulatory protein)
- EPHX1 (epoxide hydrolase 1)
- KCNJ5 (potassium inwardly rectifying channel subfamily J member 5)
- C2CD2 (C2 calcium dependent domain containing 2)
- CELA1 (chymotrypsin like elastase 1)
- SLC8B1 (solute carrier family 8 member B1)
- HSD3B2 (hydroxy-delta-5-steroid dehydrogenase, 3 beta- and steroid delta-isomerase 2)
- ABCC3 (ATP binding cassette subfamily C member 3)
- NBPF1 (NBPF member 1)
- AKR1B1 (aldo-keto reductase family 1 member B)
- ZNF275 (zinc finger protein 275)
- FNDC4 (fibronectin type III domain containing 4)
- HSPE1 (heat shock protein family E (Hsp10) member 1)
- CIMIP2B (ciliary microtubule inner protein 2B)
- SLC23A2 (solute carrier family 23 member 2)
- SIAH2 (siah E3 ubiquitin protein ligase 2)
- AQP11 (aquaporin 11)
- SAT2 (spermidine/spermine N1-acetyltransferase family member 2)
- CYP21A2 (cytochrome P450 family 21 subfamily A member 2)
- QPRT (quinolinate phosphoribosyltransferase)
- ABCF3 (ATP binding cassette subfamily F member 3)
- CREBL2 (cAMP responsive element binding protein like 2)
- SCARB1 (scavenger receptor class B member 1)
- QPCT (glutaminyl-peptide cyclotransferase)
- DUSP16 (dual specificity phosphatase 16)
- FDX1 (ferredoxin 1)
- RARRES2 (retinoic acid receptor responder 2)
- NUP62CL (nucleoporin 62 C-terminal like)
- SEMA3B (semaphorin 3B)
- CYP11B1 (cytochrome P450 family 11 subfamily B member 1)
- CYB5B (cytochrome b5 type B)
- KCNQ1 (potassium voltage-gated channel subfamily Q member 1)
- DHCR24 (24-dehydrocholesterol reductase)
- PEBP1 (phosphatidylethanolamine binding protein 1)
- EBP (EBP cholestenol delta-isomerase)
- SREBF1 (sterol regulatory element binding transcription factor 1)
- DEXI (Dexi homolog)
- AADAC (arylacetamide deacetylase)
- ABCB1 (ATP binding cassette subfamily B member 1)
- PLBD2 (phospholipase B domain containing 2)
- CYP17A1 (cytochrome P450 family 17 subfamily A member 1)
- KLHDC8B (kelch domain containing 8B)
- RMDN2 (regulator of microtubule dynamics 2)
- NR5A1 (nuclear receptor subfamily 5 group A member 1)
- MAP3K15 (mitogen-activated protein kinase kinase kinase 15)
- ZNF280A (zinc finger protein 280A)
- HDHD3 (haloacid dehalogenase like hydrolase domain containing 3)
- HOXA5 (homeobox A5)
- AS3MT (arsenite methyltransferase)
- NR4A2 (nuclear receptor subfamily 4 group A member 2)
- MOB4 (MOB family member 4, phocein)
- TKFC (triokinase and FMN cyclase)
- MMAB (metabolism of cobalamin associated B)
- RBBP7 (RB binding protein 7, chromatin remodeling factor)
- ALAS1 (5'-aminolevulinate synthase 1)
- MCOLN3 (mucolipin TRP cation channel 3)
- TBX3 (T-box transcription factor 3)
- WHRN (whirlin)
- ZNF616 (zinc finger protein 616)
- MC2R (melanocortin 2 receptor)
- FADS2 (fatty acid desaturase 2)
- PORCN (porcupine O-acyltransferase)
- IDI1 (isopentenyl-diphosphate delta isomerase 1)
- ZBTB21 (zinc finger and BTB domain containing 21)
